CXXC5 (CXXC finger protein 5)
Homo sapiens, ChEA3 tissue library, heart

Content: genes co-expressed with the factor in samples of this tissue

Co-expressed genes (300):
C1orf35, SF3B2, APEX2, TIMM13, SPOUT1, DDX54, NUP62, PIAS4, LSM4, DCTPP1, RABL6, GEMIN7, GET4, NELFA, MRPL14, NELFE, APEH, ZNF362, RPS5, RPL35, EMC8, TMEM9, ZNF579, RPS16, SAE1,
EIF3F, SAC3D1, LIMD2, CCAR2, ZNF48, PSMA7, RPLP2, RNPS1, ABT1, POLR1D, UBE2R2, BACC1, CDK4, RPL18, DALRD3, PHRF1, KHSRP, ALDH16A1, MIER2, HNRNPUL1, CDCA4, RTKN, TCF3, PRPF6, SAMD1,
SELENOH, ATG4B, VPS72, PFDN1, RBM42, RNF8, MAP2K7, WDR5, MLST8, DNPH1, MRPL11, ELP6, CSNK2B, PCGF2, UBA52, CNDP2, CD2BP2, SMARCA4, SNU13, C8orf33, HDGF, PATZ1, RPL10, CFAP298, SLC2A8,
EFTUD2, EIF3G, LAGE3, MTG1, TIMM29, THOP1, GID8, FBXL12, CIAPIN1, CCDC97, HNRNPA0, POLDIP3, FGD1, ANAPC11, SMUG1, RPL18A, GEMIN4, RPL12, CRTC1, PTOV1, BOD1, MPV17L2, ACD, FUZ, RBM15B,
ZFPM1, POLR2F, LRRC47, FAM222B, RAE1, RPL27, TMEM183A, MRPL10, MRPS34, NHP2, NSUN5, MRPS21, CUTA, IST1, HNRNPF, COMMD4, SMARCB1, HTRA2, ELOB, SLC25A6, TIMM22, POLR2C, CCT4, NELFB, RCE1,
CMTM3, LSM2, EFNA4, RPUSD2, CFDP1, SPPL3, LYPLA2, MED22, PMF1, DHX30, HSD17B1, DDX51, KHDRBS1, REXO4, BCAR1, ABCF1, MRPS26, RPL15, RFXANK, PUF60, PRMT1, BRK1, UCK1, XKR8, CTBP2,
STOML2, UBTF, RNF7, EIF3H, ZNF689, RPS15, VARS2, COPS7B, SART1, PYGO2, UBE2S, NR2F6, MTHFS, GTPBP3, SSBP3, RPS20, TBL3, TSR2, DPM2, SURF2, CDC34, PPP1CA, TIMM50, COMMD5, WDR18,
SNRPB, ENY2, H3-3A, TOMM22, RUVBL1, PPT2, JPT2, NOL7, DTYMK, LRRC41, FUOM, PSMB4, GPS1, PEMT, COA4, DRG2, NIT1, CTDP1, MRPL17, GSTP1, TUBGCP2, TXNL4A, OTUB1, RPP21, NT5C,
BLOC1S4, SGSM3, MVB12A, ACP1, ZC3H3, VPS25, MARK4, TMEM11, CNTROB, TRAPPC5, RPL10A, FOXP4, SIVA1, POLR2E, ORAI1, DUS1L, TRABD, CHERP, QARS, POLL, MRPL3, INTS15, RCCD1, SUMO2, NUDT1,
ANP32B, ZNF496, RPL14, TMEM160, METTL26, C19orf53, TMEM161A, STRN4, CPNE2, PDCD2, RPS15A, ERF, RUVBL2, LCMT1, AHDC1, RPL24, COX6A1, NUP85, FARSA, SARS2, PTPMT1, ERP29, PUSL1, POLA2, C11orf98,
TEAD2, YWHAE, CDIP1, COPS6, NOSIP, NXT1, CPSF4, BUD13, EDC3, NECTIN2, DCAF15, RNASEH2C, BTF3, ZNF775, AKT2, SSBP4, MRPL52, SLC29A4, CNPY3, FBXO46, SUMO3, PAK4, AAAS, CNP, TBCB,
MRPL43, RPL29, DUSP12, BICRA, ATXN10, OTUD5, XAB2, NLE1, CCNJL, DHX34, DEAF1, PPP4C, SNRPD2, TRAPPC2L, URM1, SVBP, AP4M1, RPS13, ROMO1, TOMM5, PRKRIP1, MMP11, YTHDF1, PABPN1, GALK1
